ATP-dependent polydeoxyribonucleotide 5'-hydroxyl-kinase activity
Gallus gallus, Gene Ontology annotations

Catalysis of the reaction: ATP + 5'-dephospho-DNA = ADP + 5'-phospho-DNA.

Identifier: GO:0046404
Synonyms: ATP-dependent DNA kinase activity
Parent terms: is a ATP-dependent polynucleotide 5'-hydroxyl-kinase activity
Aspect: molecular function
Evidence codes: IEA electronic annotation

Genes annotated directly (3):
- N4BP2 (NEDD4 binding protein 2): enables, IEA
- NOL9 (nucleolar protein 9): enables, IEA
- CLP1 (cleavage and polyadenylation factor I subunit 1): enables, IEA
